# metalloendopeptidase activity

Organism: Drosophila melanogaster
Source: Gene Ontology annotations
Aspect: molecular function
Evidence codes: EXP inferred from experiment; IBA biological aspect of ancestor; IC inferred by curator; IDA direct assay; IEA electronic annotation; IMP mutant phenotype; ISM sequence model; ISS sequence or structural similarity

Catalysis of the hydrolysis of internal, alpha-peptide bonds in a polypeptide chain by a mechanism in which water acts as a nucleophile, one or two metal ions hold the water molecule in place, and charged amino acid side chains are ligands for the metal ions.

Genes annotated directly (25):
- ste24c (ste24c prenyl protease type I): enables, IEA; IBA; ISS PMID:22690372
- UQCR-C1 (Ubiquinol-cytochrome c reductase core protein 1): enables, IEA; ISS; IBA
- ste24b (ste24b prenyl protease type I): enables, IEA; IBA; ISS PMID:22690372
- Meltrin (meltrin): enables, IDA PMID:15576412; IEA; IBA
- Tace (tace): enables, IDA PMID:15576412; IMP (has input egr; part of tumor necrosis factor-mediated signaling pathway) PMID:27076079; IDA (has input egr; part of membrane protein ectodomain proteolysis) PMID:32715522; IDA (has input fra; part of commissural neuron axon guidance; part of membrane protein ectodomain proteolysis) PMID:36476876; 2 more
- Mmp1 (Matrix metalloproteinase 1): enables, IDA PMID:28300207; IEA; IBA
- Kul (Kuzbanian-like): enables, IDA (has input Delta) PMID:15576412; IEA; IBA
- mh (maternal haploid): enables, IDA PMID:25242033; IEA; IBA
- CG7791 (uncharacterized protein): enables, IEA; ISS; IBA
- Semp1 (Seminal metalloprotease-1): enables, IEA; IBA; ISS PMID:15345744
- sona (sol narae): enables, IDA (has input wg) PMID:31332194; IEA; IBA
- Acer (Angiotensin-converting enzyme-related): enables, ISS PMID:8973330
- Spg7 (Paraplegin): enables, IC PMID:33075064; IEA; ISS; IBA
- Nep4 (Neprilysin 4): enables, EXP PMID:19880729; EXP PMID:27919317; IEA; IBA
- Nep2 (Neprilysin 2): enables, IMP PMID:15234342; EXP PMID:15554877; EXP PMID:17157960; IEA; 1 more
- stl (stall): enables, IEA; IBA; ISM PMID:19752215
- tld (tolloid): enables, IMP (has input sog) PMID:10769238; IDA (part of positive regulation of BMP signaling pathway) PMID:12925593; IDA (has input sog) PMID:15797386; IDA (has input Actbeta; part of positive regulation of activin receptor signaling pathway; has input daw; has input myo) PMID:17119021; 7 more
- ste24a (prenyl protease type I): enables, IEA; IBA; ISS PMID:22690372
- tok (tolkin): enables, IDA (has input daw; part of positive regulation of activin receptor signaling pathway; has input myo; has input Actbeta) PMID:17119021; IEA; IBA
- Nep3 (Neprilysin 3): enables, IEA; ISS; IBA
- Mmp2 (Matrix metalloproteinase 2): enables, IDA PMID:11967260; IMP (has input frac) PMID:21471368; IDA PMID:28300207; IEA; 1 more
- Nep1 (Neprilysin 1): enables, IEA; ISS
- Afg3l2 (AFG3 like matrix AAA peptidase subunit 2): enables, IC PMID:33075064; IEA; IBA; ISS
- kuz (kuzbanian): enables, IMP (has input N; part of Notch signaling pathway; part of Notch receptor processing) PMID:11799064; IDA PMID:15576412; IDA (has input N; part of Notch receptor processing) PMID:9244301; IDA PMID:9872749; 2 more
- CG3107 (uncharacterized protein): enables, ISS; IBA

Genes annotated directly: enables, IEA; IBA (19):
- AdamTS-A (ADAM metallopeptidase with thrombospondin type 1 motif A)
- AdamTS-B (ADAM metallopeptidase with thrombospondin type 1 motif B)
- CG10280 (uncharacterized protein)
- CG10588 (uncharacterized protein)
- CG11865 (uncharacterized protein)
- CG15253 (uncharacterized protein)
- CG15254 (uncharacterized protein)
- CG15255 (uncharacterized protein)
- CG5715 (uncharacterized protein)
- CG6696 (uncharacterized protein)
- CG6763 (uncharacterized protein)
- CG6974 (uncharacterized protein)
- CG7631 (uncharacterized protein)
- Ide (Insulin degrading metalloproteinase)
- Nep5 (Neprilysin 5)
- Nrd1 (Nardilysin)
- S2P (site-2 protease)
- Sras (severas)
- YME1L (YME1 like ATPase)

Genes annotated directly: enables, IEA (14):
Nepl18, Invadolysin, Nepl19, CG5131, CG8728, frma, Nep6, Nepl4, Nepl16, Nep7, Nepl5, CG7573, Nepl15, Nepl21

Shown not to apply (3):
- CG11771 (uncharacterized protein): enables, IBA
- mmd (mind-meld): enables, IBA
- Nepl9 (Neprilysin-like 9): enables, IBA

Identifier: GO:0004222
Parent terms: is a endopeptidase activity; is a metallopeptidase activity
